Organism: Danio rerio
Source: ZFIN single-gene phenotypes, by affected structure or process
Aspect: zebrafish anatomy

Genes whose perturbation gives this phenotype (14):
- chd7 (chromodomain helicase DNA binding protein 7): (decreased amount) TU + MO3-chd7 + MO8-chd7 ZDB-PUB-190507-30
- nkx2.2a (NK2 homeobox 2a): (mislocalised) vu17Tg; vu19Tg + MO4-nkx2.2a (AB) ZDB-PUB-080124-9; (bicellular tight junction absent) vu17Tg; vu19Tg + MO4-nkx2.2a (AB) ZDB-PUB-080124-9
- wnt1 (wingless-type MMTV integration site family, member 1): (mislocalised) WT + MO1-wnt1 ZDB-PUB-050125-4
- etfdh (electron transfer flavoprotein dehydrogenase): (spatial pattern) etfdh<p6di/p6di> ZDB-PUB-091221-31; (malformed) etfdh<p6di/p6di> ZDB-PUB-091221-31
- dtx1 (deltex E3 ubiquitin ligase 1): (decreased amount) TU + MO1-dtx1 ZDB-PUB-151231-7
- ep300a (EP300 lysine acetyltransferase a): (decreased amount) TU + MO4-ep300a ZDB-PUB-180208-2
- erbb3b (erb-b2 receptor tyrosine kinase 3b): (decreased amount) erbb3b<wpr2e2/wpr2e2> ZDB-PUB-080602-12; (decreased thickness) erbb3b<st48/st48>; vu17Tg; zf148Tg ZDB-PUB-170409-4; (morphology) erbb3b<st48/st48>; vu17Tg; zf148Tg ZDB-PUB-170409-4; 3 more
- bmp5 (bone morphogenetic protein 5): (decreased amount) TU + MO2-bmp5 ZDB-PUB-161030-13
- tnfa (tumor necrosis factor a (TNF superfamily, member 2)): (decreased amount) w9Tg + MO4-tnfa ZDB-PUB-170518-9; (absent) nc1Tg + MO4-tnfa ZDB-PUB-170518-9
- nes (nestin): (decreased amount) mi2001Tg/+ + MO1-nes (AB) ZDB-PUB-100223-59
- tnfrsf1b (tumor necrosis factor receptor superfamily, member 1B): (decreased amount) w9Tg + MO2-tnfrsf1b ZDB-PUB-170518-9; (absent) nc1Tg + MO2-tnfrsf1b ZDB-PUB-170518-9
- abhd12 (abhydrolase domain containing 12, lysophospholipase): (myelination disrupted) ue2Tg + MO3-abhd12 ZDB-PUB-161129-6
- sox10 (SRY-box transcription factor 10): (mislocalised) sox10<m241/m241>; vu17Tg (AB) ZDB-PUB-080124-9; (filopodium increased length) sox10<m241/m241>; vu17Tg (AB) ZDB-PUB-080124-9; (filopodium increased speed) sox10<m241/m241>; vu17Tg (AB) ZDB-PUB-080124-9; 3 more
- h3-3a (H3.3 histone A): (decreased amount) h3f3a<db1092/db1092> ZDB-PUB-201208-7

Further genes annotated to more specific terms (126):
stat3 pdx1 kifbp icn2 olig2 lingo1b hmgcs1 nphp1 cadm1a pde6c smn1 notch3 tgif1 tamalin ptf1a slc1a2b hes4 slc12a2l myrf gpr17 vps16 sacs prmt6 ptena kmt2a
dla cdhr1a actr10 egr1 swap70b mmp14a cd59a mir124-1 dre-mir-216a enpp2 leo1 tfpi2 znf16l wt1b itgb1a nfasca sypb cadm4 cep290 slitrk2 gnl2 cadm2b dcaf8 syne2a eif2b3
xirp1 timp2b nfat5b sec13 sec63 gle1 aipl2 map1ab snx19a f8 id2a pard3ab slc16a2 ranbp9 jag2b ptch1 dctn2 apobec2a gdf6a itga5 cacnb2a epha4a epha4b hepacama vsx2
rbpja apcdd1l nphs1 boc lamb4 sptbn5 dld pgap3 myo6b lsm7 znf488 kirrel1a dctn1a park7 seraf nav1b bace2 apobec2b rraga mmp2 nrg1 banp tuba8l3 vps11 rlbp1a
adgrg1 sulf2a notch1b ypel3 snx5 fbxw7 ednrba cadm1b rest pals2b pes1 pax2a gjb1b epb41l5 rlbp1b itga6b cux2b lamb2 tfeb ascl1a mmp28 reln dync1h1 kcnj13 fat1b
irx1a

Phenotype: glial cell
A non-neuronal cell of the nervous system. They not only provide physical support, but also respond to injury, regulate the ionic and chemical composition of the extracellular milieu. Guide neuronal migration during development, and exchange metabolites with neurons.
Identifier: ZFA:0009073
Synonyms: neuroglia
Parent terms: is a anatomical entity; is a cell; part of nervous system
Child terms with annotated genes: glial cell (sensu Vertebrata) (132)
